# PMC4608010-srep15184-s3.xls-Yes 63vs72-PROBE YES1

Organism: Homo sapiens
Source: Enrichr library Rummagene kinases
Set type: gene sets mined from supplementary tables of open-access papers
Resource: https://rummagene.com/

Genes (37):
FAM20C, EMP1, PHIP, THAP11, LDB2, ZMYND12, HMGA2, C1QL1, NOP16, LOX, SLC67A1, ENPP1, TCIM, LIMCH1, CDC42EP3, RAD51C, CILK1, RADX, CCDC69, ANKLE2, HTRA3, SLC33A1, SSBP2, FHL1, KHDRBS3,
EFEMP1, GSAP, SMARCA1, DNAJB4, PTN, RCAN2, NRP1, CCN2, DENND3, QSER1, CA12, AGR2

Study: PMC4608010
